microRNA set: C20orf96
Species: Homo sapiens
Database: miEAA, miRTarBase mature

microRNAs (27):
- hsa-miR-1249-5p
- hsa-miR-1296-5p
- hsa-miR-1321
- hsa-miR-149-3p
- hsa-miR-3154
- hsa-miR-3179
- hsa-miR-3185
- hsa-miR-3202
- hsa-miR-335-5p
- hsa-miR-4271
- hsa-miR-4510
- hsa-miR-4725-3p
- hsa-miR-4728-5p
- hsa-miR-4739
- hsa-miR-4756-5p
- hsa-miR-6127
- hsa-miR-6129
- hsa-miR-6130
- hsa-miR-6133
- hsa-miR-625-5p
- hsa-miR-6780b-5p
- hsa-miR-6785-5p
- hsa-miR-6795-5p
- hsa-miR-6797-5p
- hsa-miR-6883-5p
- hsa-miR-6887-5p
- hsa-miR-7515
